Gene set: increased circulating interferon-gamma level
Species: Mus musculus (genes given as human orthologs)
Database: Harmonizome dataset MPO Gene-Phenotype Associations
Description: increase in the amount in the blood of the major interferon produced by mitogenically or antigenically stimulated lymphocytes that is involved in immunoregulation (Mammalian Phenotype Ontology, MP_0008577)
Link: http://www.informatics.jax.org/searches/Phat.cgi?id=MP:0008577
Set type: phenotype
Association: gene-phenotype associations from phenotyping studies of knockout mice
Measurement: association by various assays depending on phenotype

Genes (37):
- GPR183 (G protein-coupled receptor 183)
- PILRB (paired immunoglobin like type 2 receptor beta)
- PTPN6 (protein tyrosine phosphatase non-receptor type 6)
- TP53 (tumor protein p53)
- NFIL3 (nuclear factor, interleukin 3 regulated)
- RAB27A (RAB27A, member RAS oncogene family)
- TNFRSF10A (TNF receptor superfamily member 10a)
- CCL13 (C-C motif chemokine ligand 13)
- MUC5AC (mucin 5AC, oligomeric mucus/gel-forming)
- IL10 (interleukin 10)
- CAV1 (caveolin 1)
- SOCS1 (suppressor of cytokine signaling 1)
- RAMP1 (receptor activity modifying protein 1)
- MTA2 (metastasis associated 1 family member 2)
- STAT1 (signal transducer and activator of transcription 1)
- STX11 (syntaxin 11)
- FOXP3 (forkhead box P3)
- SOCS2 (suppressor of cytokine signaling 2)
- LYN (LYN proto-oncogene, Src family tyrosine kinase)
- MST1R (macrophage stimulating 1 receptor)
- VAV1 (vav guanine nucleotide exchange factor 1)
- DUSP1 (dual specificity phosphatase 1)
- NOD2 (nucleotide binding oligomerization domain containing 2)
- MAVS (mitochondrial antiviral signaling protein)
- IRF1 (interferon regulatory factor 1)
- IL10RA (interleukin 10 receptor subunit alpha)
- LGALS3BP (galectin 3 binding protein)
- SIRT3 (sirtuin 3)
- MMP9 (matrix metallopeptidase 9)
- IL27RA (interleukin 27 receptor subunit alpha)
- RHBDD3 (rhomboid domain containing 3)
- PRF1 (perforin 1)
- GNAI2 (G protein subunit alpha i2)
- DHX58 (DExH-box helicase 58)
- SAMSN1 (SAM domain, SH3 domain and nuclear localization signals 1)
- CD44 (CD44 molecule (IN blood group))
- PCSK1 (proprotein convertase subtilisin/kexin type 1)
